Organism: Homo sapiens
Source: CellMarker 2.0
Tissue: Bone
Condition: Osteosarcoma

Marker genes (1):
- AHSA1 (activator of HSP90 ATPase activity 1): reported as AHA1; experiment (PMID 33468990)

Cell type: Cancer cell, Bone, Osteosarcoma
Cell Ontology: CL:0001064
Papers: AHA1 upregulates IDH1 and metabolic activity to promote growth and metastasis and predicts prognosis in osteosarcoma. Signal transduction and targeted therapy 2021 (PMID 33468990)
